Organism: Homo sapiens
Source: Harmonizome dataset CTD Gene-Chemical Interactions
Set type: chemical
Association: gene-chemical associations by manual literature curation
Measurement: association by literature curation

Genes (10):
AKT1, CDKN1A, KDR, MAPK1, MAPK3, MMP2, MMP9, MTOR, TP53, VEGFA

Gene set: methyl caffeate
An ester formed by the formal condensation of caffeic acid with methyl alcohol. (Chemical Entities of Biological Interest Ontology, CHEBI_6856)
Link: http://ctdbase.org/detail.go?type=chem&acc=C042405
